Organism: Mus musculus
Source: Rat Genome Database disease ontology annotations
Evidence codes: EXP inferred from experiment; IMP mutant phenotype; ISO sequence orthology

Genes annotated directly (18):
- Bdkrb2 (bradykinin receptor, beta 2): ISO from CTD PMID:16982965
- Atp7a (ATPase, copper transporting, alpha polypeptide): ISO from CTD PMID:20671235
- Spp1 (secreted phosphoprotein 1): ISO from CTD PMID:11868353
- Ace (angiotensin I converting enzyme): ISO from CTD PMID:19258495 | susceptibility, ISO PMID:9484988
- Agtr1a (angiotensin II receptor, type 1a): EXP from CTD PMID:16982965
- Pecam1 (platelet/endothelial cell adhesion molecule 1): ISO PMID:22552115
- Tnf (tumor necrosis factor): ISO from CTD PMID:19234301
- Bdkrb1 (bradykinin receptor, beta 1): ISO from CTD PMID:16982965
- Pf4 (platelet factor 4): IMP PMID:23568488
- Id2 (inhibitor of DNA binding 2): ISO PMID:11706002
- Nfe2l2 (nuclear factor, erythroid derived 2, like 2): ISO from CTD PMID:19234301
- Iqgap1 (IQ motif containing GTPase activating protein 1): ISO PMID:15217908
- Hmox1 (heme oxygenase 1): ISO from CTD PMID:19234301
- Agtr2 (angiotensin II receptor, type 2): ISO from CTD PMID:16982965
- S1pr1 (sphingosine-1-phosphate receptor 1): ISO from CTD PMID:29609002
- Sell (selectin, lymphocyte): ameliorates, ISO PMID:1717513
- Apoe (apolipoprotein E): IMP PMID:21163611; ISO PMID:21416056
- Grk2 (G protein-coupled receptor kinase 2): ISO PMID:28653218

Disease: Vascular System Injuries
Injuries to blood vessels caused by laceration, contusion, puncture, or crush and other types of injuries. Symptoms vary by site and mode of injuries and may include bleeding, bruising, swelling, pain, and numbness. It does not include injuries secondary to pathologic function or diseases such as ATHEROSCLEROSIS.
Identifier: DOID:9000352
Synonyms: Vascular Injuries; Vascular Injury; Vascular System Injury
Parent terms: is a vascular disease; is a Wounds and Injuries
